# type 1 diabetes mellitus 20

Organism: Homo sapiens
Source: Rat Genome Database disease ontology annotations
Evidence codes: EXP inferred from experiment; IAGP association of genotype and phenotype

A type 1 diabetes mellitus that has material basis in mutation of the HNF1A gene on chromosome 12q24.31.

Genes annotated directly (2):
- HNF1A (HNF1 homeobox A): EXP from CTD; IAGP from OMIM; IAGP from ClinVar PMID:10027594; 16 more
- KCNJ11 (potassium inwardly rectifying channel subfamily J member 11): IAGP from ClinVar PMID:25741868

Identifier: DOID:0110757
Synonyms: IDDM20; insulin-dependent diabetes mellitus 20; T1D20
Parent terms: is a type 1 diabetes mellitus
